# GOMF_L_LYSINE_TRANSMEMBRANE_TRANSPORTER_ACTIVITY

Organism: Mus musculus
Source: MSigDB 2026.2.Mm, GO molecular function

L-lysine transmembrane transporter activity

Members (11):
AU018091, Slc7a9, Tmem44, Slc25a2, Slc7a1, Slc25a15, Slc25a29, Slc7a2, Slc7a3, Slc66a1, Slc7a6

Exact source: GO:0015189
